microRNA family: miR-486-5p
Species: Homo sapiens
Database: TargetScan Human 7.2
Method: predicted from conserved seed matches in 3' UTRs; 8mer sites are usually the strongest, then 7mer-m8 and 7mer-A1

Predicted targets whose best site is 7mer-a1 (43):
TRPM3 SEPTIN7 TBL1X B3GNT9 RNF125 B3GAT2 PSMB5 IL23R ACTR3 RAP1A GRIN2A CLDN10 NHSL2 SURF2 DKK2 SOX12 BZW1 DNAJB1 HECW2 CDK4 MAML2 TET3 RRAGC NKX2-3 CDH11
TMEM178B SCNM1 MLLT1 IPO7 ZNF507 CD47 MIDEAS KCNJ15 KDM5B NDUFB4 CELSR3 TMEM115 MARCHF4 GXYLT1 SHB YOD1 ZZZ3 LINC03040

Predicted targets whose best site is 7mer-m8 (66):
COPS7B RAPGEFL1 FLRT2 SORCS1 TENM1 GUCY1A2 WIPF3 KCNQ3 STK35 PIM1 ZNF827 NFAT5 NFYA TMOD1 TSC22D2 SRSF1 EIF5A2 SEMA3A SMOC1 SP5 AAK1 FGF9 ASB4 SMARCD2 HCN1
AHSA2P IRX5 ARHGAP44 REV1 GAB2 CADM1 POU2F1 BCORL1 GRIN3A KLHDC10 C1orf21 PRRC2C SMAD2 ZNF207 PDE4A CAPRIN1 PPP3CB FASTK MARK1 STK4 MYLK2 RBM7 ABHD17B GOLGA3 TBX2
SLAIN2 H3-3B RP11-1055B8.7 CXCR5 SACK1G SHFL FNIP2 FBN1 INPP5K FAT3 ELAVL2 DNAJC21 BTBD3 DYNLL1 ABHD17A ATXN7L3

Predicted targets whose best site is 8mer (65):
- AFF3 (ALF transcription elongation factor 3)
- ARHGAP5 (Rho GTPase activating protein 5)
- ARID4B (AT-rich interaction domain 4B)
- ARMC8 (armadillo repeat containing 8)
- BCL11B (BCL11 transcription factor B)
- BTAF1 (B-TFIID TATA-box binding protein associated factor 1)
- CCDC85C (coiled-coil domain containing 85C)
- CDH7 (cadherin 7)
- CELF2 (CUGBP Elav-like family member 2)
- CNKSR2 (connector enhancer of kinase suppressor of Ras 2)
- CNPY3 (canopy FGF signaling regulator 3)
- COL6A6 (collagen type VI alpha 6 chain)
- CSPG5 (chondroitin sulfate proteoglycan 5)
- CTDSPL2 (CTD small phosphatase like 2)
- CYTIP (cytohesin 1 interacting protein)
- DAAM1 (dishevelled associated activator of morphogenesis 1)
- DCBLD2 (discoidin, CUB and LCCL domain containing 2)
- DENND2B (DENN domain containing 2B)
- DOCK3 (dedicator of cytokinesis 3)
- ENSG00000204422
- ENSG00000267618
- EPB41L1 (erythrocyte membrane protein band 4.1 like 1)
- FOXO1 (forkhead box O1)
- GABRB3 (gamma-aminobutyric acid type A receptor subunit beta3)
- GAPVD1 (GTPase activating protein and VPS9 domains 1)
- GPR153 (G protein-coupled receptor 153)
- GPX8 (glutathione peroxidase 8 (putative))
- GRHL2 (grainyhead like transcription factor 2)
- HAT1 (histone acetyltransferase 1)
- IGF1 (insulin like growth factor 1)
- LINC03122 (long independently transcribed non-coding RNA 3122)
- MAML3 (mastermind like transcriptional coactivator 3)
- MAP3K7 (mitogen-activated protein kinase kinase kinase 7)
- MTA3 (metastasis associated 1 family member 3)
- NCKAP5 (NCK associated protein 5)
- NFE2L1 (NFE2 like bZIP transcription factor 1)
- NR2C2 (nuclear receptor subfamily 2 group C member 2)
- PIK3R1 (phosphoinositide-3-kinase regulatory subunit 1)
- PLAGL2 (PLAG1 like zinc finger 2)
- PLXNA4 (plexin A4)
- PTEN (phosphatase and tensin homolog)
- RAB11FIP4 (RAB11 family interacting protein 4)
- RASSF3 (Ras association domain family member 3)
- RBM12 (RNA binding motif protein 12)
- RFFL (ring finger and FYVE like domain containing E3 ubiquitin protein ligase)
- RHOQ (ras homolog family member Q)
- RUBCNL (rubicon like autophagy enhancer)
- SLC12A5 (solute carrier family 12 member 5)
- SLC4A8 (solute carrier family 4 member 8)
- SPATS2L (spermatogenesis associated serine rich 2 like)
- SRPK2 (SRSF protein kinase 2)
- SRSF3 (serine and arginine rich splicing factor 3)
- ST6GALNAC6 (ST6 N-acetylgalactosaminide alpha-2,6-sialyltransferase 6)
- TANC1 (tetratricopeptide repeat, ankyrin repeat and coiled-coil containing 1)
- TENM2 (teneurin transmembrane protein 2)
- TOB1 (transducer of ERBB2, 1)
- TRHDE (thyrotropin releasing hormone degrading enzyme)
- TWF1 (twinfilin actin binding protein 1)
- TXLNG (taxilin gamma)
- UBE2N (ubiquitin conjugating enzyme E2 N)
- UNC5C (unc-5 netrin receptor C)
- ZC3HAV1 (zinc finger CCCH-type containing, antiviral 1)
- ZNF436-AS1 (ZNF436 antisense RNA 1)
- ZNF740 (zinc finger protein 740)
- ZNRF2 (zinc and ring finger 2)
